# marginal zone B cell differentiation

Organism: Sus scrofa
Source: Gene Ontology annotations
Aspect: biological process
Evidence codes: IEA electronic annotation

The process in which a B cell in the spleen acquires the specialized features of a marginal zone B cell. Marginal zone B cells are localized in a distinct anatomical region of the spleen that represents the major antigen-filtering and scavenging area (by specialized macrophages resident there). It appears that they are preselected to express a BCR repertoire similar to B-1 B cells, biased toward bacterial cell wall constituents and senescent self-components (such as oxidized LDL).

Genes annotated directly: involved in, IEA (6):
- CDH17 (cadherin 17)
- DLL1 (delta like canonical Notch ligand 1)
- DOCK10 (dedicator of cytokinesis 10)
- LFNG (LFNG O-fucosylpeptide 3-beta-N-acetylglucosaminyltransferase)
- MFNG (MFNG O-fucosylpeptide 3-beta-N-acetylglucosaminyltransferase)
- PTK2B (protein tyrosine kinase 2 beta)

Identifier: GO:0002315
Synonyms: marginal zone B lymphocyte differentiation; marginal zone B-cell differentiation; marginal zone B-lymphocyte differentiation
Parent terms: is a mature B cell differentiation involved in immune response
